Organism: Homo sapiens
Source: ChEA3 tissue library, endocrine glands
Content: genes co-expressed with the factor in samples of this tissue

Co-expressed genes (300):
GPR176, PATL1, TAF4, MTMR2, RAB35, TPD52L2, UBTD2, FJX1, YTHDF1, ULBP1, BASP1, CCNYL1, PPP2R5D, FGF2, PARVA, UBTD1, PLK2, BNC1, WSCD1, RAI14, FAF2, LITAF, PHLDA2, CEP72, UCN2,
IL12A, AIDA, MSANTD3, FTSJ3, AJAP1, SERPINB7, PLPP4, ARHGAP23, PPP1R13L, TRIM25, AC004231.7, TIMP2, TOX2, KCTD5, EPHA2, KRT8P12, AC093616.4, VAC14, DESI2, VAMP3, ALG3, SH2D5, SLCO4A1, SESN2, WSB2,
ULBP2, IPO7, DDX21, DDX18, UTP23, ZBTB18, SLCO1B3, METAP1, UBALD2, PPP1CC, RRAS2, CNTF, GPATCH3, TENT4A, PRNP, FTSJ1, MARVELD1, CDC23, ANKRD33B, CCT4, JPT2, MPP3, MFSD12, KPNB1, PAK2,
ALPK2, SMC3, VDAC1, TBK1, OSER1, RACGAP1, TNFAIP1, SLC6A15, ACTR5, NKRF, NCBP2, CDCP1, ANO10, TRIO, SNX16, LYPD6, TRIM5, XKR8, ZNF296, RAB3B, CUL4B, ARCN1, ZFP91, AKIRIN2, IKBIP,
UBE2S, RFK, ZBED4, PSMD3, UCK2, ZNF670, CBX4, DUSP3, LRRC8E, HCN2, SLC7A1, CTD-2010I16.1, MED1, UBE2E1, TMED7-TICAM2, SNAI1, PALM2AKAP2, MARK4, PMAIP1, EIF3I, MAPRE1, NRAS, UTP3, AATF, AGRN,
RPLP0, NOC2L, ASAP1, UBQLN4, TRIM37, PLEKHM2, DNMT3B, ZNF281, SACK1D, TMEM183A, GDNF, YWHAQ, PPP4R4, TAF5L, TOR1B, PLCXD2, MRPL45, ELK3, LSM14B, DDX27, ATG3, EVC, TEAD4, SLC3A2, FIGN,
CHST14, EIF3B, FKBP15, SDAD1, CSNK2A1, ANKRD50, TP53TG5, EIF2A, GGN, PMEPA1, KIF23, PHF23, TRAM2, CHMP1A, DKK3, KCNMA1, ZNF668, PPP3R1, VARS1, MGME1, NOLC1, PANX1, ENTPD7, PKM, NIPAL4,
CTPS1, HM13, SLC35F2, NXT1, NPM1, SMAD3, SATB2, CWC22, CYP4F11, TRIM28, ATP1B3, RCC2, PLAGL2, DEPDC7, TXLNG, KLF16, RPUSD1, PPM1G, SHB, TMEM132A, MAP3K9, ESF1, MTFR1, ZNF628, KRT80,
TCF3, HMGA1, EPHB2, PABPC1, CLIC4, FXR1, XRN2, NCAPH, TEAD1, RAB7A, CPA4, SOCS6, SF3A2, SLC36A4, SERBP1, KPNA3, AC108463.2, CDCA8, TIGD2, COTL1, DPH2, SACS, FBXO28, HEATR1, SERPINB8,
KRT79, RRAGC, ASXL1, LAYN, GULP1, KRT34, RELB, NEK6, PSG3, FLNA, RCCD1, PHF19, ETF1, HMGA1P1, MTFR2, SF3A3, ACTBL2, FRMD6, MGAT5B, MAP3K7, LHX1, MARS1, MMGT1, ABCF1, PUSL1,
TUBA1C, NCOA6, OPN3, EID2, PDCD1LG2, ABHD17C, AVEN, STRAP, CSGALNACT2, DOHH, NCAPD2, IER5, CDK5R1, CDC25C, NIPA1, ARL8A, POPDC3, SH3GL1, KIFC1, NSMF, LINC00431, STC2, COL7A1, HMGB3, TMEM222,
S100A16, SLAIN2, TNFRSF12A, CNIH2, FOSL1, SYS1, TAX1BP3, CD274, FAM50A, TOR4A, LRFN4, MAFG, TFAM, LVRN, SACK1G, LUZP1, ASPHD2, GLIPR1, URB2, RAD54L, VAMP7, GNPDA1, PSG9, AC008522.1, PRRG1

Transcription factor: KCMF1 (potassium channel modulatory factor 1)
